Organism: Mus musculus
Source: miEAA, KEGG mature

microRNAs (12):
- mmu-miR-10a-5p
- mmu-miR-10b-5p
- mmu-miR-124-3p
- mmu-miR-129-5p
- mmu-miR-136-5p
- mmu-miR-140-5p
- mmu-miR-1b-3p
- mmu-miR-324-3p
- mmu-miR-328-3p
- mmu-miR-339-5p
- mmu-miR-686
- mmu-miR-706

microRNA set: Non-homologous end-joining
